Organism: Homo sapiens
Source: miEAA, miRPathDB GO Cellular component mature

microRNAs (3):
- hsa-miR-1-3p
- hsa-miR-648
- hsa-miR-142-3p

microRNA set: COPI vesicle coat
